tra-1 (Sex-determining transformer protein 1)
Caenorhabditis elegans, TransmiR v3, ChIP-seq

Level 1: binding at a predicted promoter (9):
cel-lin-4, cel-mir-1830, cel-mir-239a, cel-mir-249, cel-mir-255, cel-mir-4814, cel-mir-77, cel-mir-8192, cel-mir-84
